TG(14:0/14:0/20:2n6)
Homo sapiens, Harmonizome dataset HMDB Metabolites of Enzymes

Link: http://www.hmdb.ca/metabolites/HMDB42078
Set type: metabolite
Association: protein-metabolite associations by manual literature curation
Measurement: association by literature curation

Genes (34):
MTTP, PNPLA3, CEL, PNLIPRP2, SLC27A1, LPL, CD36, LIPC, MOGAT2, LIPF, LIPE, APOE, LIPA, MGLL, PNLIPRP1, DGAT1, APOA4, PNLIP, CES1, P4HB, MOGAT1, MOGAT3, CETP, APOA5, APOC3,
CPT1A, LIPG, DGAT2, CPT2, PNPLA4, APOB, CPT1B, PLB1, APOA1
